# Horizontal pendular nystagmus

Organism: Homo sapiens
Source: Human Phenotype Ontology gene annotations

Nystagmus consisting of horizontal to-and-fro eye movements of equal velocity.

Genes with this phenotype in their diseases (9):
- NUP54 (nucleoporin 54): Familial infantile bilateral striatal necrosis (ORPHA:225154, frequent)
- MT-ATP6 (mitochondrially encoded ATP synthase 6): Familial infantile bilateral striatal necrosis (ORPHA:225154, frequent)
- CNGB3 (cyclic nucleotide gated channel subunit beta 3): achromatopsia 3 (OMIM:262300)
- TMEM106B (transmembrane protein 106B): leukodystrophy, hypomyelinating, 16 (OMIM:617964, 1/4)
- IFT140 (intraflagellar transport 140): Cranioectodermal dysplasia 5 (OMIM:621180, 1/1)
- NUP62 (nucleoporin 62): Familial infantile bilateral striatal necrosis (ORPHA:225154, frequent)
- ADAR (adenosine deaminase RNA specific): Familial infantile bilateral striatal necrosis (ORPHA:225154, frequent)
- ARHGEF2 (Rho/Rac guanine nucleotide exchange factor 2): neurodevelopmental disorder with midbrain and hindbrain malformations (OMIM:617523, 1/2)
- LRP5 (LDL receptor related protein 5): exudative vitreoretinopathy 4 (OMIM:601813)

Identifier: HP:0007811
Parent terms: is a Horizontal nystagmus; is a Congenital nystagmus; is a Pendular nystagmus
